Organism: Xenopus tropicalis
Source: Gene Ontology annotations
Aspect: biological process
Evidence codes: IBA biological aspect of ancestor

Genes annotated directly (1):
- nudt4 (nudix hydrolase 4): involved in, IBA

GO term: diphosphoinositol polyphosphate metabolic process
The chemical reactions and pathways involving a diphosphoinositol polyphosphate, 1,2,3,4,5,6-cyclohexanehexol with one or more diphosphate groups and multiple monophosphate groups attached.
Identifier: GO:0071543
Synonyms: diphosphoinositol polyphosphate metabolism
Parent terms: is a inositol phosphate metabolic process
